GO term: P-body
Species: Drosophila melanogaster
Database: Gene Ontology annotations
Description: A focus in the cytoplasm where mRNAs may become inactivated by decapping or some other mechanism. Protein and RNA localized to these foci are involved in mRNA degradation, nonsense-mediated mRNA decay (NMD), translational repression, and RNA-mediated gene silencing.
Identifier: GO:0000932
Synonyms: cytoplasmic mRNA processing body; P body
Parent terms: is a cytoplasmic ribonucleoprotein granule
Aspect: cellular component
Evidence codes: IBA biological aspect of ancestor; IC inferred by curator; IDA direct assay; IEA electronic annotation; IMP mutant phenotype; IPI physical interaction

Genes annotated directly (34):
- 4E-T (eIF4E-Transporter): located in, IDA PMID:24335285; IDA PMID:25179781; IEA
- AGO1 (Argonaute-1): located in, IDA PMID:19451544; IEA
- BicC (Bicaudal C): is active in, IDA PMID:34250903 | located in, IDA PMID:19389362
- bru1 (bruno 1): located in, IDA PMID:19301391; IDA PMID:25862242; IDA PMID:37553798
- Capr (Caprin): located in, IDA PMID:23874212
- cup (cup): is active in, IDA PMID:20452345; IDA PMID:23178881; IDA PMID:37553798 | located in, IDA PMID:16256742; IDA PMID:19464282; IDA PMID:21939654
- DCP1 (Decapping protein 1): is active in, IPI with Edc3 PMID:17923697; IDA PMID:18708044; IDA PMID:19651888; IDA PMID:26930655; 2 more | located in, IDA PMID:16678775; IDA PMID:17403906; IDA PMID:17595295; IDA PMID:19464282; 2 more
- DCP2 (Decapping protein 2): is active in, IDA PMID:17403906; IPI with Edc3 PMID:17923697; IDA PMID:18708044; IDA PMID:19651888; 3 more | located in, IEA
- Edc3 (Enhancer of decapping 3): is active in, IBA | located in, IDA PMID:17403906; IDA PMID:17923697; IEA
- eIF4E1 (eukaryotic translation initiation factor 4E1): is active in, IDA PMID:23178881 | located in, IDA PMID:17595295; IDA PMID:19464282
- exu (exuperantia): is active in, IDA PMID:19301391; IDA PMID:23178881 | located in, IDA PMID:21655181
- Fmr1 (Fragile X messenger ribonucleoprotein 1): is active in, IMP PMID:34531401 | located in, IDA PMID:23874212
- Ge-1 (Ge-1): is active in, IDA PMID:17403906; IDA PMID:17901217; IDA PMID:18755833; IDA PMID:21655181; 3 more | located in, IEA
- gnu (giant nuclei): is active in, IDA PMID:34250903
- gw (gawky): is active in, IBA | located in, IDA PMID:17403906; IEA
- heca (headcase): is active in, IDA PMID:40153502
- Hecw (Hecw ubiquitin protein ligase): is active in, IMP PMID:34531401
- Hrb27C (Heterogeneous nuclear ribonucleoprotein at 27C): is active in, IDA PMID:19301391; IDA PMID:23178881
- lig (lingerer): located in, IDA PMID:23874212
- lost (lost): is active in, IDA PMID:19301391; IDA PMID:23178881
- LSm1 (Like Sm 1): is active in, IDA PMID:26930655; IBA | located in, IEA
- LSm3 (Like Sm 3): is active in, IDA PMID:26930655; IBA
- me31B (maternal expression at 31B): is active in, IDA PMID:16256742; IDA PMID:17403906; IDA PMID:17595295; IPI with Edc3 PMID:17923697; 10 more | located in, IDA PMID:19389362; IDA PMID:37553798; IEA
- orb (oo18 RNA-binding protein): is active in, IDA PMID:19301391; IDA PMID:23178881; IDA PMID:34531401
- PAN3 (Poly(A) specific ribonuclease subunit PAN3): located in, IEA
- Patr-1 (Protein associated with topo II related - 1): is active in, IDA PMID:26930655; IBA | located in, IDA PMID:17403906; IEA
- pcm (pacman): is active in, IDA PMID:18652574; IDA PMID:18708044; IDA PMID:19651888; IDA PMID:29358748
- Rbfox1 (RNA-binding Fox protein 1): is active in, IDA PMID:29358748
- rin (rasputin): located in, IDA PMID:23874212
- roq (roquin): is active in, IC PMID:28165457 | located in, IEA
- smg (smaug): is active in, IBA | located in, IDA PMID:17403906
- sqd (squid): is active in, IDA PMID:17925228; IDA PMID:23178881
- stau (staufen): located in, IDA PMID:17403906
- tral (trailer hitch): is active in, IDA PMID:19301391; IDA PMID:23178881; IDA PMID:26930655; IDA PMID:34250903; 2 more | located in, IDA PMID:16256742; IDA PMID:17923697; IDA PMID:19389362; IDA PMID:19464282

Genes annotated directly: is active in, IBA (10):
- CG15262 (uncharacterized protein)
- CG6576 (uncharacterized protein)
- Dis3l2 (Dis3 like 3'-5' exoribonuclease 2)
- Rga (Regena)
- jub (Ajuba LIM protein)
- Not1 (Not1)
- CG9344 (uncharacterized protein)
- Pop2 (Pop2)
- CG17768 (uncharacterized protein)
- Dcps (Decapping enzyme, scavenger)

Genes annotated directly: is active in, IBA | located in, IEA (5):
PAN2 Pos Not3 Rcd-1r Rcd-1

Shown not to apply (2):
- cup : located in, IDA PMID:24335285
- smg : located in, IDA PMID:26930655
